# positive regulation of CD8-positive, alpha-beta T cell proliferation

Organism: Gallus gallus
Source: Gene Ontology annotations
Aspect: biological process
Evidence codes: IEA electronic annotation

Any process that activates or increases the frequency, rate or extent of CD8-positive, alpha-beta T cell proliferation.

Genes annotated directly (1):
- PTPN22 (protein tyrosine phosphatase non-receptor type 22): involved in, IEA

Identifier: GO:2000566
Parent terms: is a positive regulation of alpha-beta T cell proliferation; is a regulation of CD8-positive, alpha-beta T cell proliferation; is a positive regulation of CD8-positive, alpha-beta T cell activation
Regulates: positively regulates CD8-positive, alpha-beta T cell proliferation
